Organism: Homo sapiens
Source: Probes & Drugs

Targets (23):
- BMP2K (BMP2 inducible kinase): inhibitor; biochemical pActivity 6.07
- ACVR1 (activin A receptor type 1): inhibitor; biochemical pActivity 5.93
- CDC42BPB (CDC42 binding protein kinase beta): inhibitor; biochemical pActivity 7.53
- PRKACB (protein kinase cAMP-activated catalytic subunit beta): inhibitor; biochemical pActivity 6.11
- AKT1 (AKT serine/threonine kinase 1): biochemical pActivity 7.2
- CLK3 (CDC like kinase 3): inhibitor; biochemical pActivity 6.04
- PRKG1 (protein kinase cGMP-dependent 1): inhibitor; biochemical pActivity 6.48
- AAK1 (AP2 associated kinase 1): inhibitor; biochemical pActivity 5.97
- PRKACA (protein kinase cAMP-activated catalytic subunit alpha): inhibitor; biochemical pActivity 6.3
- ACVR1B (activin A receptor type 1B): inhibitor; biochemical pActivity 5.99
- ROCK2 (Rho associated coiled-coil containing protein kinase 2): inhibitor; biochemical pActivity 7.32
- CDC42BPG (CDC42 binding protein kinase gamma): inhibitor; biochemical pActivity 5.97
- PKN2 (protein kinase N2): inhibitor; biochemical pActivity 6.02
- ROCK1 (Rho associated coiled-coil containing protein kinase 1): inhibitor; biochemical pActivity 7.28
- CSNK1D (casein kinase 1 delta): inhibitor; biochemical pActivity 5.61
- CDC42BPA (CDC42 binding protein kinase alpha): inhibitor; biochemical pActivity 7.12
- PRKCQ (protein kinase C theta): inhibitor; biochemical pActivity 5.69
- PI4KA (phosphatidylinositol 4-kinase alpha): inhibitor; biochemical pActivity 5.88
- CIT (citron rho-interacting serine/threonine kinase): inhibitor; biochemical pActivity 6.14
- PRKCD (protein kinase C delta): inhibitor; biochemical pActivity 6.15
- PRKX (protein kinase cAMP-dependent X-linked catalytic subunit): inhibitor; biochemical pActivity 6.19
- PKN1 (protein kinase N1): inhibitor; biochemical pActivity 5.64
- CSNK1A1 (casein kinase 1 alpha 1): inhibitor; biochemical pActivity 5.82

Compound: GSK1325775A
